# PMC5773247 F1

Organism: Homo sapiens
Source: Enrichr library PFOCR Pathways 2023
Set type: genes read from a pathway figure of a published paper
Resource: https://pfocr.wikipathways.org/

Genes (14):
AXIN2 CDC42 IL4 JUN KLF5 LRP5 LRP6 MSX2 MTOR RAC1 RUNX2 RYK TAFAZZIN USF1

Study: PMC5773247
